# DG(20:4(8Z,11Z,14Z,17Z)/22:2(13Z,16Z)/0:0)

Organism: Homo sapiens
Source: Harmonizome dataset HMDB Metabolites of Enzymes
Set type: metabolite
Association: protein-metabolite associations by manual literature curation
Measurement: association by literature curation

Genes (120):
AGK, AKAP13, ARAF, ARHGAP29, ARHGAP45, ARHGEF2, ARHGEF28, AWAT1, AWAT2, BRAF, CDC42BPA, CDC42BPB, CDC42BPG, CDIPT, CDS1, CDS2, CEL, CHN1, CHN2, CHPT1, CIT, DAGLA, DAGLB, DEF8, DGAT1,
DGAT2, DGAT2L6, DGKA, DGKB, DGKD, DGKE, DGKG, DGKH, DGKI, DGKK, DGKQ, DGKZ, GAL3ST1, GMIP, KSR1, KSR2, LIPC, LIPE, LIPF, LIPG, LPL, MOGAT1, MOGAT2, MOGAT3, MYO9A,
MYO9B, PCYT1A, PDZD8, PGS1, PITPNM1, PLCB1, PLCB2, PLCB3, PLCB4, PLCD1, PLCD3, PLCD4, PLCE1, PLCG1, PLCG2, PLCH1, PLCH2, PLCZ1, PLEKHM1, PLEKHM1P1, PLEKHM3, PLPP1, PLPP2, PLPP3, PNLIP,
PNLIPRP1, PNLIPRP2, PNLIPRP3, PNPLA2, PNPLA3, PNPLA4, PRKCA, PRKCB, PRKCD, PRKCE, PRKCG, PRKCH, PRKCI, PRKCQ, PRKCZ, PRKD1, PRKD2, PRKD3, RACGAP1, RAF1, RAPGEF2, RASGRP1, RASGRP2, RASGRP3, RASGRP4,
RASSF1, RASSF5, ROCK1, ROCK2, SGMS1, SGMS2, SNTG1, STAC, STAC2, STAC3, TNS2, TRPC3, TRPC6, TRPC7, UNC13A, UNC13B, UNC13C, VAV1, VAV2, VAV3

Link: http://www.hmdb.ca/metabolites/HMDB07552
